# neuronal ribonucleoprotein granule

Organism: Xenopus laevis
Source: Gene Ontology annotations
Aspect: cellular component
Evidence codes: ISS sequence or structural similarity

A ribonucleoprotein complex that is found in the cytoplasm of axons and dendrites, and transports translationally silenced mRNAs to dendritic synapses, where they are released and translated in response to specific exogenous stimuli.

Genes annotated directly (2):
- fmr1.L (fragile X messenger ribonucleoprotein 1 L homeolog): is active in, ISS | located in, ISS
- fmr1.S (fragile X messenger ribonucleoprotein 1 S homeolog): is active in, ISS | located in, ISS

Identifier: GO:0071598
Synonyms: neuronal RNP granule
Parent terms: is a cytoplasmic ribonucleoprotein granule; part of neuron projection cytoplasm
